# PF4

Organism: Homo sapiens
Source: miEAA, miRTarBase mature

microRNAs (14):
- hsa-miR-548am-3p
- hsa-miR-548ah-3p
- hsa-miR-548aq-3p
- hsa-miR-548x-3p
- hsa-miR-325
- hsa-miR-548bb-3p
- hsa-miR-548j-3p
- hsa-miR-548h-3p
- hsa-miR-548ae-3p
- hsa-miR-548aj-3p
- hsa-miR-628-3p
- hsa-miR-548ac
- hsa-miR-548z
- hsa-miR-548d-3p
